Gene list: oct
Species: Homo sapiens
Database: Harmonizome dataset GeneRIF Biological Term Annotations
Set type: biological term
Association: gene-biological term associations from literature-supported statements describing functions of genes
Measurement: association by literature curation

Genes (9):
- SLC22A1 (solute carrier family 22 member 1)
- BEST1 (bestrophin 1)
- POU5F1 (POU class 5 homeobox 1)
- CACNA1F (calcium voltage-gated channel subunit alpha1 F)
- ATM (ATM serine/threonine kinase)
- OTC (ornithine transcarbamylase)
- SLC22A2 (solute carrier family 22 member 2)
- RS1 (retinoschisin 1)
- ERVW-1 (endogenous retrovirus group W member 1, envelope)
